Disease: Spinocerebellar ataxia type 11
Species: Homo sapiens
Database: Orphanet rare diseases and associated genes
Description: A rare neurologic disease that is characterized by the early-onset of cerebellar signs, eye movement abnormalities and pyramidal signs.
Identifier: ORPHA:98767
Parent terms: is a Autosomal dominant cerebellar ataxia type III

Associated genes (1):
- TTBK2 (tau tubulin kinase 2): disease-causing germline mutation(s), PMID:20301317
